Organism: Caenorhabditis elegans
Source: Gene Ontology annotations
Aspect: biological process
Evidence codes: IMP mutant phenotype

Genes annotated directly (3):
- cnd-1 (Neurogenic differentiation factor 1): involved in, IMP PMID:32665354
- lin-32 (Protein lin-32): involved in, IMP PMID:32665354
- ngn-1 (Helix-loop-helix protein ngn-1): involved in, IMP PMID:32665354

GO term: negative regulation of gliogenesis
Any process that stops, prevents, or reduces the frequency, rate or extent of gliogenesis, the formation of mature glia.
Identifier: GO:0014014
Synonyms: down regulation of gliogenesis; down-regulation of gliogenesis; downregulation of gliogenesis
Parent terms: is a regulation of gliogenesis; is a negative regulation of neurogenesis
Regulates: negatively regulates gliogenesis
